# positive regulation of telomere capping

Organism: Bos taurus
Source: Gene Ontology annotations
Aspect: biological process
Evidence codes: IBA biological aspect of ancestor; IEA electronic annotation

Any process that activates or increases the frequency, rate or extent of telomere capping.

Genes annotated directly (3):
- RTEL1 (regulator of telomere elongation helicase 1): involved in, IEA
- TNKS (tankyrase): involved in, IBA
- TNKS2 (tankyrase 2): involved in, IBA; IEA

Identifier: GO:1904355
Synonyms: positive regulation of telomere end protection; up regulation of telomere capping; up regulation of telomere end protection; up-regulation of telomere capping; up-regulation of telomere end protection; upregulation of telomere capping
Parent terms: is a positive regulation of telomere maintenance; is a regulation of telomere capping
Regulates: positively regulates telomere capping
